GO term: L-methionine:glyoxylate transaminase activity
Species: Rattus norvegicus
Database: Gene Ontology annotations
Description: Catalysis of the reaction: glyoxylate + L-methionine = 4-methylsulfanyl-2-oxobutanoate + glycine.
Identifier: GO:0050094
Synonyms: methionine-glyoxylate transaminase activity
Parent terms: is a L-methionine:oxo-acid transaminase activity
Aspect: molecular function
Evidence codes: IEA electronic annotation; ISO sequence orthology; ISS sequence or structural similarity

Genes annotated directly (1):
- Aadat (aminoadipate aminotransferase): enables, IEA; ISS; ISO
